Relations of Homo sapiens CA5B in curated interaction databases, through Pathway Commons

CA5B interacts with DBT (IntAct/BioGRID) [PMID 28514442, 33961781]; ELAVL1 (BioGRID) [PMID 19322201]; NT5C3A (BioGRID) [PMID 35831314]; NXF1 (BioGRID) [PMID 22658674]; RPS4Y1 (BioGRID) [PMID 33961781]; SHMT2 (BioGRID) [PMID 22658674]; TRMT12 (BioGRID) [PMID 35831314].